Disease: autosomal dominant dyskeratosis congenita 1
Species: Rattus norvegicus
Database: Alliance of Genome Resources disease annotations
Description: A dyskeratosis congenita that has material basis in an autosomal dominant mutation of the TERC gene on chromosome 3q26.2.
Identifier: DOID:0070014
Synonyms: DKCA1; Dyskeratosis Congenita, Scoggins Type
Parent terms: is a Autosomal Dominant Dyskeratosis Congenita
Evidence codes: IEA electronic annotation

Associated genes (1):
- Terc (telomerase RNA component): implicated via orthology, IEA based on TERC (Hsa)
